Organism: Drosophila melanogaster
Source: Alliance of Genome Resources disease annotations
Evidence codes: IEA electronic annotation

Associated genes (1):
- Kdm5 (Lysine demethylase 5): implicated via orthology, IEA based on KDM5B (Hsa)

Disease: autosomal recessive intellectual developmental disorder 65
An autosomal recessive intellectual developmental disorder that has material basis in homozygous or compound heterozygous mutation in the KDM5B gene on chromosome 1q32.
Identifier: DOID:0081226
Synonyms: INTELLECTUAL DISABILITY, AUTOSOMAL RECESSIVE 65; KDM5B-related condition; KDM5B-RELATED DISORDERS; Mental Retardation, Autosomal Recessive 65; MRT65
Parent terms: is a autosomal recessive intellectual developmental disorder
